Organism: Homo sapiens
Source: Enrichr library PFOCR Pathways 2023
Set type: genes read from a pathway figure of a published paper
Resource: https://pfocr.wikipathways.org/

Genes (9):
WIF1, GSK3B, CLDN1, RAC1, NRCAM, APC, MMP7, ROCK2, ENC1

Set: PMC6174755 F3
Study: PMC6174755
